Organism: Homo sapiens
Source: miEAA, miRWalk GO mature

microRNAs (55):
- hsa-let-7b-5p
- hsa-let-7e-5p
- hsa-miR-100-5p
- hsa-miR-101-3p
- hsa-miR-106b-5p
- hsa-miR-122-5p
- hsa-miR-1226-3p
- hsa-miR-1227-3p
- hsa-miR-124-3p
- hsa-miR-128-3p
- hsa-miR-132-3p
- hsa-miR-140-3p
- hsa-miR-142-3p
- hsa-miR-149-5p
- hsa-miR-151a-3p
- hsa-miR-155-5p
- hsa-miR-16-5p
- hsa-miR-17-5p
- hsa-miR-186-5p
- hsa-miR-18a-5p
- hsa-miR-18b-5p
- hsa-miR-1915-5p
- hsa-miR-192-5p
- hsa-miR-193b-3p
- hsa-miR-196a-5p
- hsa-miR-19a-3p
- hsa-miR-20a-5p
- hsa-miR-215-5p
- hsa-miR-221-3p
- hsa-miR-222-3p
- hsa-miR-24-3p
- hsa-miR-26a-5p
- hsa-miR-26b-3p
- hsa-miR-26b-5p
- hsa-miR-29c-3p
- hsa-miR-30a-5p
- hsa-miR-32-5p
- hsa-miR-324-5p
- hsa-miR-340-5p
- hsa-miR-34a-5p
- hsa-miR-361-5p
- hsa-miR-423-5p
- hsa-miR-451a
- hsa-miR-484
- hsa-miR-501-3p
- hsa-miR-615-3p
- hsa-miR-671-5p
- hsa-miR-744-5p
- hsa-miR-766-3p
- hsa-miR-769-3p
- hsa-miR-877-3p
- hsa-miR-92a-3p
- hsa-miR-93-3p
- hsa-miR-93-5p
- hsa-miR-98-5p

microRNA set: GO0070979 protein k11 linked ubiquitination
